cell differentiation involved in kidney development
Homo sapiens, miEAA, miRPathDB GO Biological process mature

microRNAs (9):
- hsa-miR-451a
- hsa-miR-524-5p
- hsa-miR-21-5p
- hsa-miR-29b-3p
- hsa-miR-199a-5p
- hsa-miR-223-3p
- hsa-miR-199b-5p
- hsa-miR-200a-3p
- hsa-miR-214-3p
